Organism: Homo sapiens
Source: Harmonizome dataset TargetScan Predicted Conserved microRNA Targets
Set type: microRNA
Association: target gene-microRNA associations predicted using conserved miRNA seed sequences
Measurement: association by computational motif search

Genes (115):
IGF1 ZFP36L2 SPARC GATAD2B M6PR BSDC1 CASKIN2 SSX2IP ISL1 SLC2A4RG DESI2 C11orf42 SERBP1 ABCF3 AP2M1 TRIM46 ARID1A NONO PKNOX2 AP1G1 SLC2A3 CACNA2D2 LYNX1 CRTAP STK16
RETREG3 RASAL2 DCP1A FKBP3 FST CELF3 NFIX TCEANC2 LPCAT3 RBM23 SERTAD2 MYH14 SLC11A1 NEUROG2 ORMDL3 UBTF BARHL2 DUSP9 PHC2 DTNB GPKOW DCUN1D5 OSBPL7 SASH1 RERE
PPT2 GDF6 RND2 SRRM2 ZBTB44 VAMP2 PPP2R1A SFTA3 GIT1 ATP1B2 AMOTL1 MPZ LHX6 STX1B NEURL1B NCDN NR1D1 TMEM63B GLP1R FSCN3 KAT2A POLR2F FOXO4 PDE1B SOX12
USF2 ELK1 CNIH2 DMWD FBXO24 C10orf71 AGAP2 SKAP2 URM1 GDF11 RHOF DIP2B MEX3A PPP1R9B HMGA1 CACNG7 FOXP2 KIFC2 DHDDS POMT2 SIAH3 EPOP FRAT1 TNFAIP8L2-SCNM1 SCNM1
PRCD DAGLA APBA1 PLPPR2 GRIN1 CAPN6 NFYA KMT2D MED29 RGS6 RIMBP2 SYNGAP1 CCDC97 MN1 ELAVL3

Gene list: hsa-miR-4665-5p
Link: http://www.targetscan.org/cgi-bin/targetscan/vert_70/targetscan.cgi?mirg=hsa-miR-4665-5p
